Disease: amyotrophic lateral sclerosis type 11
Species: Xenopus laevis
Database: Alliance of Genome Resources disease annotations
Description: An amyotrophic lateral sclerosis that has material basis in mutation in the FIG4 gene on chromosome 6.
Identifier: DOID:0060202
Synonyms: ALS11; amyotrophic lateral sclerosis 11
Parent terms: is a amyotrophic lateral sclerosis
Evidence codes: IEA electronic annotation

Associated genes (1):
- fig4.L (FIG4 phosphoinositide 5-phosphatase L homeolog): implicated via orthology, IEA based on FIG4 (Hsa)
